Organism: Saccharomyces cerevisiae
Source: YeastEnrichr library GO Biological Process 2018
Set type: genes annotated to a Gene Ontology biological process

Genes (43):
ANB1, ATP22, CBP3, CBP6, CBS1, CBS2, CDC123, CTK1, CTK2, CTK3, DOM34, EDC1, EDC2, EFM2, EFT1, EFT2, GCD11, GIS2, GUF1, HBS1, HPM1, HYP2, IMP3, MAM33, MBA1,
MDM38, MSS51, NAM9, PAN5, PBP1, PET111, PET122, PET494, PET54, RLI1, RPB4, RPB7, RPS2, RPS9A, RPS9B, TRL1, TUB4, UPF3

Set: positive regulation of translation (GO:0045727)
